adenylate cyclase binding
Aspergillus nidulans FGSC A4, Gene Ontology annotations

Binding to an adenylate cyclase.

Identifier: GO:0008179
Synonyms: adenylyl cyclase binding
Parent terms: is a enzyme binding
Aspect: molecular function
Evidence codes: IBA biological aspect of ancestor; IEA electronic annotation

Genes annotated directly (1):
- capA (adenylate cyclase-binding protein): enables, IBA; IEA
